foot epithelium
Mus musculus, Alliance of Genome Resources curated wild-type expression

Identifier: EMAPA:32655
Parent terms: is a hindlimb epithelium; part of foot
Child terms with annotated genes: hindlimb digit epithelium (2); hindlimb interdigital region epithelium (1)
Aspect: anatomical structure

Genes expressed here (15):
- Rspo2 (R-spondin 2): (TS21, knock-in reporter) PMID:18067586
- Csf1r (colony stimulating factor 1 receptor): (TS20, RNA in situ) PMID:10381505
- Sufu (SUFU negative regulator of hedgehog signaling): (TS20, RNA in situ) PMID:10920228
- Sp6 (trans-acting transcription factor 6): (TS20, RNA in situ) PMID:14551215
- Gas1 (growth arrest specific 1): (TS20, knock-in reporter) PMID:36265686
- Cib2 (calcium and integrin binding family member 2): (TS20, knock-in reporter) PMID:28663585
- Gja1 (gap junction protein, alpha 1): (TS20, RNA in situ) PMID:9438343
- Krt14 (keratin 14): (TS21, RNA in situ) PMID:31874220
- Msx1 (msh homeobox 1): (TS20, RNA in situ) PMID:2565810
- Fgf8 (fibroblast growth factor 8): (TS21, RNA in situ) PMID:26813283; (TS20, RNA in situ) PMID:11470817; 3 more
- Barx2 (BarH-like homeobox 2): (TS21, immunohistochemistry) PMID:22076929
- Meis2 (Meis homeobox 2): (TS21, RNA in situ) PMID:9337137
- Bmp7 (bone morphogenetic protein 7): (TS21, RNA in situ) PMID:26813283
- Tbx3 (T-box 3): (TS20, RNA in situ) PMID:23633963; (TS20, RNA in situ) PMID:8853987; 1 more
- Bambi (BMP and activin membrane-bound inhibitor): (TS20, RNA in situ) PMID:11165491; (TS21, RNA in situ) PMID:11165491
